# PCI-32765 (Ibrutinib)

Organism: Homo sapiens
Source: DSigDB
Evidence: kinase inhibitor profiling, MRC panel

Targets (14):
- AURKA (aurora kinase A): 10.0% of control activity at 10.00uM
- AURKB (aurora kinase B): 13.0% of control activity at 10.00uM
- CSK (C-terminal Src kinase): 15.0% of control activity at 1.00uM; 3.0% of control activity at 10.00uM
- EPHB2 (EPH receptor B2): 11.0% of control activity at 10.00uM
- ERBB4 (erb-b2 receptor tyrosine kinase 4): 7.0% of control activity at 0.10uM; 8.0% of control activity at 1.00uM; 5.0% of control activity at 10.00uM
- FGFR1 (fibroblast growth factor receptor 1): 15.0% of control activity at 10.00uM
- FLT1 (fms related receptor tyrosine kinase 1): 7.0% of control activity at 1.00uM; 2.0% of control activity at 10.00uM
- LCK (LCK proto-oncogene, Src family tyrosine kinase): 14.0% of control activity at 1.00uM; 9.0% of control activity at 10.00uM
- NTRK1 (neurotrophic receptor tyrosine kinase 1): 13.0% of control activity at 10.00uM
- PTK6 (protein tyrosine kinase 6): 10.0% of control activity at 0.10uM; 4.0% of control activity at 1.00uM; 8.0% of control activity at 10.00uM
- RIPK2 (receptor interacting serine/threonine kinase 2): 5.0% of control activity at 1.00uM; 2.0% of control activity at 10.00uM
- SRC (SRC proto-oncogene, non-receptor tyrosine kinase): 13.0% of control activity at 1.00uM; 6.0% of control activity at 10.00uM
- TEK (TEK receptor tyrosine kinase): 9.0% of control activity at 10.00uM
- YES1 (YES proto-oncogene 1, Src family tyrosine kinase): 13.0% of control activity at 10.00uM
